# SMC1A (structural maintenance of chromosomes 1A)

Organism: Homo sapiens
Source: ChIP-Atlas target genes
Method: ChIP-seq peaks within 1 kb of the transcription start site, averaged over public experiments; at most 1,000 genes are listed

Genes ranked by mean peak score (1000):
DHX8, ATP5MC2, PPARD, FITM2, NOB1, PDZD9, EPHB3, PAFAH2, GPRC5B, SCNN1G, AHCY, COXFA4L3, COMTD1, SUDS3, FMNL3, STK17A, RAPGEF1, LINGO1, ABR, PRND, UPK2, FEM1A, WDR18, DENR, HSD3B7,
CDC73, DPEP2, AHCYL1, LPIN3, COL1A1, GNAI2, ACBD4, STEAP1, EIF3F, SLC36A1, FABP6, ABCA3, PTPRE, NDUFA6, CHD1L, WNT2B, KCNA2, GRAMD1C, POU2F2, ATMIN, STAG1, CCDC124, PRKAB2, SNX18, CDK5RAP3,
CNNM2, TDRD7, TSPAN18, RASGRP1, FBXO34, TNFRSF21, RASD1, MAML2, LSM11, CATSPERG, MAP2, ARRDC2, KCNH1, XXYLT1, CEACAM1, ARHGAP22, NBN, PXN, CCDC177, PDRG1, SIK2, SOCS3, DIAPH1, TRABD2B, ITGB5,
TAP2, NOG, EPHB1, SLC2A4, LMTK2, SMIM5, SNRPE, THBS3, WDR38, GET1, ADCK5, CCDC83, TCAF2, B9D1, TMCC2, CST9, RFX7, EHD2, LGI4, NES, ASCL5, RBIS, ANKRD39, MLF2, GRIK4,
MYO7A, STIM1, DAGLA, CENPS-CORT, CENPS, SPTB, LPCAT4, NFAM1, CLDN1, ANKRD36B, TMC7, AP5S1, NKAIN2, DAB1, SCRN2, CDC42EP2, OMA1, MRPL38, KCTD14, APBA1, STK10, HNRNPUL1, NSG2, KAT5, PITPNM1,
MOB3B, RET, ATG16L1, ESR2, DIP2B, SCAP, REPS1, MYCL, TNFAIP3, SGPL1, POP7, MTERF1, PDE2A, NME1-NME2, NME1, CD8A, C20orf203, KATNBL1, CARMIL1, MC5R, MAFA, CPNE5, SLC12A9, LRRC37A3, CA2,
TMEM170A, DTX4, TRAPPC3, ALAD, TCTN3, XYLB, NUDT17, SPATA20, NPPC, MRO, ELMO1, PSMD6, EGR2, PSMC4, MAPK14, NFKB2, C19orf12, ASB6, HSD17B14, AHCYL2, COL27A1, IFT38, SLC9A7, SLC60A2, NFILZ,
NRTN, RGS9, GRM4, VPS37D, ZNF354A, ARHGEF17, CCR7, CCDC71L, NR6A1, XTBD1, ABT1, SEMA3B, VPS36, GPR142, POLR3B, RERG, ABLIM3, PINK1, FES, MGAT5B, STUM, INSL6, CNEP1R1, LIMK2, C6orf89,
NFE2L2, ODAD1, STAT6, EXOG, AKAP12, IGSF11, DACT3, CDK9, FAAP20, TAP1, PSMB9, DUSP13B, UCHL3, COMMD6, ZNF3, TAFA3, DUSP23, METTL5, HCN3, SF3A3, HOXC5, RNF224, DAPK2, CIMIP5, DPYSL3,
PMPCB, RHOF, RAD52, CPED1, TSHR, BAIAP2L1, ABCC5, ELF5, LTBP1, FIS1, GNPTAB, AP5B1, C1QBP, RAD51D, RGPD8, RGPD5, RPL26, SELENOM, MRPL17, FGF8, CDC25B, TMEM106C, CCDC85A, TOR2A, CENPB,
KIFC1, NYAP1, PPP1R3B, MED23, ADRM1, NRN1L, ATP1B3, PRICKLE4, FRS3, NSFL1C, TIPE2, SPOCK1, RAB5IF, SMCO4, MYO18A, PCDH1, RWDD3, SACK1D, ANKRD2, UBE4B, UBE2L6, TTC39A, PRPF18, CALB2, RHOC,
HIC1, PTK6, SVIL, ACHE, VPS18, DEF6, CD300LG, TP53I3, DTWD2, TMEM179B, CFAP276, ZBBX, NDUFAF6, NOL11, PRDM8, PIGC, SLC14A1, PFKFB3, SPOCD1, SLC14A2, ALKBH2, SRGAP1, GLTP, WDR41, SOCS1,
HEY1, IGSF10, MYO1D, RAB27A, DLK2, PPM1F, GFM1, RGPD6, ELK4, CTHRC1, TTC31, CCDC142, RRBP1, SLC4A8, ZNF843, C12orf57, KIRREL1, CDK6, RGS4, GTF2H2C, RNF43, CBLL1, B3GAT2, NHLRC1, LGR6,
NUDT8, GTF2H2C_2, NTRK1, RILP, RPGR, FBXL19, NRXN2, INKA1, STEAP1B, ZNF593, C1orf232, HINT3, TGM2, CCDC88C, PIGV, RCC1, DENND4B, GSE1, RBM17, PLK2, THBS1, OXTR, FXN, SLC9A4, MOK,
HNRNPLL, GINS4, CEP135, MAP4K5, ATL1, DCLRE1B, AP4B1, CLTB, CHMP7, RRP1, CEMIP, DMTN, ARK2N, ACSS2, CRH, ZNF341, LINC02907, DRD1, ARTN, TPD52L1, USH1G, OTOP2, ABHD14B, ABHD14A-ACY1, ABHD14A,
TNNI2, SMIM29, FLVCR2, AGFG1, RUFY4, SDCBP2, TAGAP, EID2B, TLCD1, KCNIP2, ZNRF1, RAB8A, BCL2L1, SH3RF3, CDH23, KCNE1, INTS15, BCAS4, EFNB1, SEPTIN5, PLXNB3, MAFB, PLEKHG5, MED4, TAS1R1,
NOL9, COIL, GPR108, RNF215, RARS1, TXNRD1, PDIA6, FUCA1, TMEM95, SELL, HOXB5, NPDC1, TRIP10, RPEL1, NPR1, TTC21B, SRD5A3, HNRNPH1, TEDC1, STAM2, OLFM1, HRH1, EPHA4, TTL, ADRA2B,
ARL8B, PSMD3, FAM50B, DMKN, DNAJC22, CATIP, JADE1, NBPF14, EEF2K, GSTO2, CRYM, SH3GL1, POMK, ADPRS, NFATC4, AP4E1, PRICKLE1, ELN, ESAM, CDH24, COL1A2, MTFR1, ANKRD31, RAI1, TMEM92,
ERLIN2, ATAD2B, ANKRD53, TCF7L2, VTA1, NMBR, AGO2, ANKRD6, BCL6B, EIF3C, EFNA4, SLC35B1, DIPK1A, SYT17, EPB41L4B, BASP1, MAN2C1, CLUL1, IL18R1, NEDD4L, SUFU, OR2L13, B3GLCT, NBPF19, CDC42EP4,
ZNF20, RPL10A, NFKBIL1, ATP6V1G2, SLC39A8, NIPSNAP2, DLX2, B4GALNT1, LMO1, MYL5, ATP5ME, EFHD1, GLIPR1L1, KMT2B, COG2, NUDT4B, PLCB1, OLFM2, HTR1A, SCAI, ASNSD1, ASDURF, SMARCC2, MEGF8, NABP2,
APOA5, GH1, R3HCC1, SARS2, MRPS12, NHEJ1, H2AZ2, INSRR, ACTR1A, ADORA2A, CILK1, MISO1, KIF26A, CBL, PRSS48, TFEB, SLC33A2, IL6, SPG11, C1R, POLR3E, TRAPPC5, DOP1A, HAO2, PDS5B,
CPVL, MIEN1, ITGA10, PDE5A, TSEN54, CASKIN2, IL20, TIMM44, SLC25A51, CHD9, LYRM9, STYK1, CCDC149, TIPARP, PLEKHG2, TMTC2, CREM, LY6G5C, MICB, CLPB, MEGF10, CIB2, STARD10, HLCS, TMEM82,
DHRS13, GAA, DYRK3, RAMP1, GALNT4, NPC1, HES3, KLHDC8B, MRPL39, PPP2CB, MET, RNF7, GMIP, ZFAND4, WRAP53, TP53, PCP4, C1orf115, SPAG1, TM7SF3, APOB, COL26A1, CPNE4, MICA, SMPD4,
MZT2B, ERMN, SLC35E4, UQCRC1, ASNS, UTP3, PCNA, CDS2, GOLT1A, TPBGL, ADRA1D, ZNF219, STAU2, XKR9, LACTB2, CDH12, RBM4B, MAP3K5, ITGA4, DEPTOR, MC3R, CCDC144A, HOXA3, NECAP2, PHLPP1,
MYLIP, DST, MND1, MPC1, PRSS35, ARMC12, NUDT3, VEGFA, KIF1B, TAF1C, ZFTA, ALG10B, FGF7, GRIN2A, BPTF, SORCS2, CARMIL2, SCAND1, RHOU, HS1BP3, CBFA2T3, TIMM22, HSPA2, ZNF398, MARCHF2,
FDXACB1, CFAP68, SNAPC5, CCDC110, NDUFB6, NAE1, OPN5, GSTA4, PDK2, TCF7L1, PLXNA2, ASMTL, MRPL34, RHOG, YARS2, CAV1, C1RL, PRIM2, MATN2, MUCL1, GDPD1, NCEH1, ZNF212, HAUS7, LOC102724594,
U2AF1, MED11, KHK, GNAS, STK32B, CEBPB, RRS1, RPP25L, TMPRSS7, PIEZO1, VPS13D, SMAGP, ZNF425, SNX10, CEP120, PIK3C2B, DNMT3A, BEND3, LOC101928764, METAP1, KLC2, OLFML3, PIP5K1C, ANKRD36, PFDN4,
GTF2H2, OXCT1, LRRC8C, FSIP2, FBXO6, ELL2, DDX18, DCXR, GIMD1, NUTM1, NOP10, RRP9, PARP3, PPP6R2, LOXHD1, SAXO1, RRAGA, CHPF, DSCAML1, RIMKLB, PPT2, OSBP2, USP2, PARL, ATP2C1,
ZZZ3, TOR1AIP2, GPR160, SPART, ZFYVE9, MED13, RAP2C, ZBTB20, SEMA3D, PRMT3, DNPH1, VARS1, INTS7, DTL, MB, PIGO, ERBB3, ASAP2, CPSF1, C1QL4, SP7, RPL18A, GCLM, CFAP54, CSMD3,
SRP9, PDGFRA, LRP5L, CUL5, RTN4RL1, LRRC59, CD274, HROB, THEM6, SCN3A, FAM167A, TBC1D9B, RHOT2, IDH1, DNMBP, P4HA1, SYNM, NOC3L, TEX55, SHOC1, ANKRD44, EPC1, TPM1, CYP19A1, GRPR,
LPCAT3, PPM1J, CEBPD, PMP22, SLC25A45, FAM220A, SPEF2, CXorf58, SCN2A, PXYLP1, RASGEF1C, IRGM, TGFA, GDPD5, POLR2J2, RBBP5, FLT3LG, TBX10, SOCS2, MERTK, ELF3, SAMD3, ALG10, BIRC2, TPGS1,
RND3, DGAT1, NECTIN1, MARCHF7, ARRB2, TOMM6, SSBP2, CCDC59, TMEM51, PATZ1, ADRA2A, MYO5B, KANSL1, TIMCC, NBPF10, TMEM184A, LRIG2, NLE1, BICD2, HCRTR1, LPGAT1, TMEM200A, UBE2Q1, SSBP1, CRYBG1,
RSAD1, ARL2, FOXS1, PCNX1, SF3A2, PLEKHJ1, MCIDAS, CACYBP, ROR1, CARM1, ZNF25, DDX47, FXYD3, HTR1D, TMEM65, CEMIP2, BEND6, GPN3, FAM216A, CYC1, NEK5, IL17RD, MAPK1IP1L, DECR1, MTA3,
SLC29A3, C3orf49, STAG2, CEP70, SRCIN1, GRK2, IRF9, INKA2, DDX20, ASTL, CRELD1, AP3M2, C1QTNF6, MTF1, CCN3, DNAAF2, TONSL, DKK1, TPTE2, REEP5, BAMBI, STXBP3, PIGZ, GALK1, SPR,
MYCN, LTBP2, CA11, UQCC2, BNIP1, HAX1, MYH7B, GSS, DNM2, PVRIG, PPIF, MELTF, TPH2, INPP5K, AIPL1, GLIPR1L2, KCTD18, MREG, MLLT1, RGMA, EPHB6, ABCB8, RPRM, LIMS1, KCNIP3,
WDR73, VEZT, FGD6, DSEL, UBFD1, EARS2, EIF4E3, FGFBP2, LRRK1, BTBD18, PCBD2, SLC18B1, MYOM3, TGFB3, HAS2, MRPS34, EME2, CDKL4, KCNT1, CABP1, MUC1, GATAD1, TSLIG3C, KRTAP5-5, PREP,
BDNF, AGO1, APBB2, CRBN, F5, SLC30A1, LYST, AJUBA, NUDT15, PPIP5K1, FLNB, SCAF8, CHRNE, NPAS1, MICAL3, MYO1B, SENP3, GAREM1, FGF1, LRRC37B, CACNB3, ITLN2, CAPN2, ELMOD2, JRK,
CCDC42, DNMT3B, FOXD2, ADAMTSL2, AOC2, ISCU, ZSWIM7, TREX1, FRMD6, IGF1R, ST8SIA1, ZNF343, SEC24B, CTXN1, SEMA5B, LKAAEAR1, GRK5, NCKIPSD, PTDSS2, TRIB1, TNK2, ZNF786, CSK, CASP8, RTN4R,
PHLDA1, NXPH3, KIAA0319, PRSS12, PRAC2, SNAI1, CAB39, LRRD1, MAGIX, CLU, RAC3, CRABP2, GLTPD2, CYREN, EID2, TBX6, NPY1R, DYNC1LI2, ARPC3, KCTD6, ALPL, ATP8B2, SPECC1, CCDC175, TGFB1,
BOLA3, RUSC1, PTPRU, ARG2, CYB561D1, PLK3, ALDH1A2, INSYN2B, GAS7, BUB1B-PAK6, RNF214, PCSK7, ANTXR1, HBQ1, QPCTL, PIGH, COMMD2, ZNF638, GASK1B, C15orf40, MAPKAPK3, CPNE8, WNT9A, FLRT3, ANKRD62
